DMS79
Homo sapiens, Harmonizome dataset CCLE Cell Line Gene Mutation Profiles

Set type: cell line
Association: gene-cell line associations by mutation of gene in cell line
Measurement: gene mutation by hybrid capture sequencing

Genes (119):
- AAK1 (AP2 associated kinase 1)
- ADAM17 (ADAM metallopeptidase domain 17)
- ADAM28 (ADAM metallopeptidase domain 28)
- ADAM29 (ADAM metallopeptidase domain 29)
- ADAMTS20 (ADAM metallopeptidase with thrombospondin type 1 motif 20)
- ADGRB3 (adhesion G protein-coupled receptor B3)
- AFF3 (ALF transcription elongation factor 3)
- AFF4 (ALF transcription elongation factor 4)
- AKAP12 (A-kinase anchoring protein 12)
- APC (APC regulator of Wnt signaling pathway)
- ARHGDIB (Rho GDP dissociation inhibitor beta)
- ASPH (aspartate beta-hydroxylase)
- BCL11A (BCL11 transcription factor A)
- BMP4 (bone morphogenetic protein 4)
- CASP3 (caspase 3)
- CASP4 (caspase 4)
- CCDC170 (coiled-coil domain containing 170)
- CDC42BPA (CDC42 binding protein kinase alpha)
- CDC5L (cell division cycle 5 like)
- CDK13 (cyclin dependent kinase 13)
- CDK19 (cyclin dependent kinase 19)
- CEBPA (CCAAT enhancer binding protein alpha)
- CEP43 (centrosomal protein 43)
- CHD1 (chromodomain helicase DNA binding protein 1)
- CHEK1 (checkpoint kinase 1)
- CLTCL1 (clathrin heavy chain like 1)
- CNTN6 (contactin 6)
- CPAMD8 (C3 and PZP like alpha-2-macroglobulin domain containing 8)
- CSMD3 (CUB and Sushi multiple domains 3)
- CTBP2 (C-terminal binding protein 2)
- CXCR1 (C-X-C motif chemokine receptor 1)
- DVL1 (dishevelled segment polarity protein 1)
- EIF4EBP1 (eukaryotic translation initiation factor 4E binding protein 1)
- EP300 (EP300 lysine acetyltransferase)
- EPHA4 (EPH receptor A4)
- EPHA5 (EPH receptor A5)
- EPHA6 (EPH receptor A6)
- EXT1 (exostosin glycosyltransferase 1)
- FANCM (FA complementation group M)
- FCGR2B (Fc gamma receptor IIb)
- FGFR3 (fibroblast growth factor receptor 3)
- FLI1 (Fli-1 proto-oncogene, ETS transcription factor)
- FLNA (filamin A)
- FMN2 (formin 2)
- GLYATL2 (glycine-N-acyltransferase like 2)
- GRIA3 (glutamate ionotropic receptor AMPA type subunit 3)
- GRIN2A (glutamate ionotropic receptor NMDA type subunit 2A)
- GUCY2C (guanylate cyclase 2C)
- HECW1 (HECT, C2 and WW domain containing E3 ubiquitin protein ligase 1)
- HNF1A (HNF1 homeobox A)
- IKZF1 (IKAROS family zinc finger 1)
- ILK (integrin linked kinase)
- INSRR (insulin receptor related receptor)
- ITPR2 (inositol 1,4,5-trisphosphate receptor type 2)
- KALRN (kalirin RhoGEF kinase)
- KPNA5 (karyopherin subunit alpha 5)
- KTN1 (kinectin 1)
- LIFR (LIF receptor subunit alpha)
- LRP1B (LDL receptor related protein 1B)
- LRP2 (LDL receptor related protein 2)
- LRRK1 (leucine rich repeat kinase 1)
- MAML2 (mastermind like transcriptional coactivator 2)
- MAML3 (mastermind like transcriptional coactivator 3)
- MAP4K3 (mitogen-activated protein kinase kinase kinase kinase 3)
- MKRN3 (makorin ring finger protein 3)
- MPL (MPL proto-oncogene, thrombopoietin receptor)
- NAV3 (neuron navigator 3)
- NCAM1 (neural cell adhesion molecule 1)
- NCOA3 (nuclear receptor coactivator 3)
- NFIA (nuclear factor I A)
- NOTCH1 (notch receptor 1)
- NPR1 (natriuretic peptide receptor 1)
- NR1H2 (nuclear receptor subfamily 1 group H member 2)
- OBSCN (obscurin, cytoskeletal calmodulin and titin-interacting RhoGEF)
- OXSR1 (oxidative stress responsive kinase 1)
- PAK3 (p21 (RAC1) activated kinase 3)
- PAWR (pro-apoptotic WT1 regulator)
- PAX3 (paired box 3)
- PAXIP1 (PAX interacting protein 1)
- PDCD11 (programmed cell death 11)
- PDE4DIP (phosphodiesterase 4D interacting protein)
- PGGT1B (protein geranylgeranyltransferase type I subunit beta)
- PIK3C2B (phosphatidylinositol-4-phosphate 3-kinase catalytic subunit type 2 beta)
- PIK3C2G (phosphatidylinositol-4-phosphate 3-kinase catalytic subunit type 2 gamma)
- PLEKHA5 (pleckstrin homology domain containing A5)
- PRKDC (protein kinase, DNA-activated, catalytic subunit)
- PSEN2 (presenilin 2)
- PTPRU (protein tyrosine phosphatase receptor type U)
- PXDN (peroxidasin)
- RARA (retinoic acid receptor alpha)
- RARB (retinoic acid receptor beta)
- RB1 (RB transcriptional corepressor 1)
- RBPJ (recombination signal binding protein for immunoglobulin kappa J region)
- RGS22 (regulator of G protein signaling 22)
- RIMS2 (regulating synaptic membrane exocytosis 2)
- ROBO2 (roundabout guidance receptor 2)
- ROS1 (ROS proto-oncogene 1, receptor tyrosine kinase)
- RPGRIP1 (RPGR interacting protein 1)
- RPS6KL1 (ribosomal protein S6 kinase like 1)
- SKP2 (S-phase kinase associated protein 2)
- SORL1 (sortilin related receptor 1)
- STK31 (serine/threonine kinase 31)
- TAF15 (TATA-box binding protein associated factor 15)
- TAF1L (TATA-box binding protein associated factor 1 like)
- TEC (tec protein tyrosine kinase)
- TLK1 (tousled like kinase 1)
- TMEM200A (transmembrane protein 200A)
- TOX (thymocyte selection associated high mobility group box)
- TP53 (tumor protein p53)
- TP63 (tumor protein p63)
- TRIP11 (thyroid hormone receptor interactor 11)
- TRPS1 (transcriptional repressor GATA binding 1)
- TTK (TTK protein kinase)
- TTN (titin)
- UNC79 (unc-79 subunit of NALCN channel complex)
- VEGFC (vascular endothelial growth factor C)
- WHR1 (winged helix repair factor 1)
- ZMYM2 (zinc finger MYM-type containing 2)
- ZNF521 (zinc finger protein 521)
